Organism: Homo sapiens
Source: Harmonizome dataset GO Molecular Function Annotations 2015
Set type: molecular function

Genes (8):
PKM, SLC24A2, PKLR, KCNA4, KCNJ11, HDAC4, ATP1A1, PDXK

Gene list: potassium ion binding
Interacting selectively and non-covalently with potassium (K+) ions. (Gene Ontology, GO_0030955)
Link: http://amigo.geneontology.org/amigo/term/GO:0030955
